# negative regulation of telomeric DNA binding

Organism: Homo sapiens
Source: miEAA, miRPathDB GO Biological process mature

microRNAs (2):
hsa-miR-19a-3p, hsa-miR-19b-3p
